Organism: Homo sapiens
Source: miEAA, miRTarBase mature

microRNAs (71):
hsa-miR-125a-3p, hsa-miR-1262, hsa-miR-1281, hsa-miR-1293, hsa-miR-133a-3p, hsa-miR-149-3p, hsa-miR-185-5p, hsa-miR-3065-5p, hsa-miR-30a-5p, hsa-miR-3148, hsa-miR-3154, hsa-miR-3175, hsa-miR-3194-5p, hsa-miR-323a-5p, hsa-miR-363-5p, hsa-miR-3934-5p, hsa-miR-4281, hsa-miR-4292, hsa-miR-4306, hsa-miR-4428, hsa-miR-4455, hsa-miR-4483, hsa-miR-4530, hsa-miR-4533, hsa-miR-4644,
hsa-miR-4669, hsa-miR-4675, hsa-miR-4690-3p, hsa-miR-4701-3p, hsa-miR-4716-3p, hsa-miR-4723-5p, hsa-miR-4725-5p, hsa-miR-4728-5p, hsa-miR-4741, hsa-miR-4747-5p, hsa-miR-4772-5p, hsa-miR-483-5p, hsa-miR-495-3p, hsa-miR-504-5p, hsa-miR-5193, hsa-miR-5196-5p, hsa-miR-5685, hsa-miR-5688, hsa-miR-5698, hsa-miR-609, hsa-miR-6124, hsa-miR-6736-5p, hsa-miR-6741-5p, hsa-miR-6742-3p, hsa-miR-6745,
hsa-miR-6756-5p, hsa-miR-6766-5p, hsa-miR-6772-5p, hsa-miR-6776-5p, hsa-miR-6785-5p, hsa-miR-6791-3p, hsa-miR-6791-5p, hsa-miR-6794-5p, hsa-miR-6795-5p, hsa-miR-6825-5p, hsa-miR-6829-3p, hsa-miR-6870-5p, hsa-miR-6873-5p, hsa-miR-6883-5p, hsa-miR-6887-5p, hsa-miR-7111-5p, hsa-miR-7515, hsa-miR-764, hsa-miR-7977, hsa-miR-8080, hsa-miR-9500

microRNA set: PRRT2
